Hereditary sensory and autonomic neuropathy type 6 ORPHA:314381
Homo sapiens, Enrichr library Orphanet Augmented 2021

Set type: genes associated with a disease
Resource: http://www.orphadata.org/

Genes (101):
- MPDZ (multiple PDZ domain crumbs cell polarity complex component)
- APBB2 (amyloid beta precursor protein binding family B member 2)
- LCA5 (lebercilin LCA5)
- GAREM1 (GRB2 associated regulator of MAPK1 subtype 1)
- DAB2IP (DAB2 interacting protein)
- SPIRE1 (spire type actin nucleation factor 1)
- RAPH1 (Ras association (RalGDS/AF-6) and pleckstrin homology domains 1)
- ADGRL2 (adhesion G protein-coupled receptor L2)
- SMARCA1 (SNF2 related chromatin remodeling ATPase 1)
- AMOTL2 (angiomotin like 2)
- CTTNBP2NL (CTTNBP2 N-terminal like)
- LGR4 (leucine rich repeat containing G protein-coupled receptor 4)
- ROBO1 (roundabout guidance receptor 1)
- PRICKLE2 (prickle planar cell polarity protein 2)
- HSPA12A (heat shock protein family A (Hsp70) member 12A)
- ZNF112 (zinc finger protein 112)
- PARD3B (par-3 family cell polarity regulator beta)
- TANC1 (tetratricopeptide repeat, ankyrin repeat and coiled-coil containing 1)
- PLOD2 (procollagen-lysine,2-oxoglutarate 5-dioxygenase 2)
- PARVA (parvin alpha)
- TJP1 (tight junction protein 1)
- DOCK1 (dedicator of cytokinesis 1)
- ZNF462 (zinc finger protein 462)
- KITLG (KIT ligand)
- TLN2 (talin 2)
- AMOTL1 (angiomotin like 1)
- ARHGEF17 (Rho guanine nucleotide exchange factor 17)
- ANK2 (ankyrin 2)
- ARHGEF12 (Rho guanine nucleotide exchange factor 12)
- SCARA3 (scavenger receptor class A member 3)
- KIAA1217 (KIAA1217)
- NFIB (nuclear factor I B)
- CADPS2 (calcium dependent secretion activator 2)
- ARHGAP21 (Rho GTPase activating protein 21)
- YAP1 (Yes1 associated transcriptional regulator)
- LRP4 (LDL receptor related protein 4)
- EHBP1 (EH domain binding protein 1)
- CDC42BPA (CDC42 binding protein kinase alpha)
- FIGN (fidgetin, microtubule severing factor)
- BCAR1 (BCAR1 scaffold protein, Cas family member)
- DENND2B (DENN domain containing 2B)
- LRP6 (LDL receptor related protein 6)
- RBFOX2 (RNA binding fox-1 homolog 2)
- COL12A1 (collagen type XII alpha 1 chain)
- ANTXR1 (ANTXR cell adhesion molecule 1)
- RASSF8 (Ras association domain family member 8)
- KCTD3 (potassium channel tetramerization domain containing 3)
- FAT4 (FAT atypical cadherin 4)
- UGGT2 (UDP-glucose glycoprotein glucosyltransferase 2)
- EGFR (epidermal growth factor receptor)
- SH3D19 (SH3 domain containing 19)
- NAV2 (neuron navigator 2)
- CAP2 (cyclase associated actin cytoskeleton regulatory protein 2)
- STARD13 (StAR related lipid transfer domain containing 13)
- LIMCH1 (LIM and calponin homology domains 1)
- ADCY6 (adenylate cyclase 6)
- PSD3 (pleckstrin and Sec7 domain containing 3)
- CHST3 (carbohydrate sulfotransferase 3)
- TEAD1 (TEA domain transcription factor 1)
- MAP1B (microtubule associated protein 1B)
- DOCK7 (dedicator of cytokinesis 7)
- UACA (uveal autoantigen with coiled-coil domains and ankyrin repeats)
- SOX9 (SRY-box transcription factor 9)
- PPFIBP1 (PPFIB scaffold protein 1)
- RASAL2 (RAS protein activator like 2)
- FKBP9 (FKBP prolyl isomerase 9)
- LRIG3 (leucine rich repeats and immunoglobulin like domains 3)
- EXOC6B (exocyst complex component 6B)
- CACNA2D1 (calcium voltage-gated channel auxiliary subunit alpha2delta 1)
- FHOD3 (formin homology 2 domain containing 3)
- UNC13B (unc-13 homolog B)
- ENAH (ENAH actin regulator)
- PLS3 (plastin 3)
- NUAK1 (NUAK family kinase 1)
- PCDH7 (protocadherin 7)
- DST (dystonin)
- EPB41L1 (erythrocyte membrane protein band 4.1 like 1)
- RND3 (Rho family GTPase 3)
- NCKAP1 (NCK associated protein 1)
- FERMT2 (FERM domain containing kindlin 2)
- GNG12 (G protein subunit gamma 12)
- ITGAV (integrin subunit alpha V)
- MAGI1 (membrane associated guanylate kinase, WW and PDZ domain containing 1)
- LAMB1 (laminin subunit beta 1)
- DDAH1 (dimethylarginine dimethylaminohydrolase 1)
- FMNL2 (formin like 2)
- PTPN21 (protein tyrosine phosphatase non-receptor type 21)
- COL16A1 (collagen type XVI alpha 1 chain)
- ITSN1 (intersectin 1)
- FAT1 (FAT atypical cadherin 1)
- PTK2 (protein tyrosine kinase 2)
- PARD3 (par-3 family cell polarity regulator)
- TRIM2 (tripartite motif containing 2)
- TRIO (trio Rho guanine nucleotide exchange factor)
- PTPRG (protein tyrosine phosphatase receptor type G)
- MID1 (midline 1)
- CAMSAP2 (calmodulin regulated spectrin associated protein family member 2)
- LIFR (LIF receptor subunit alpha)
- GJA1 (gap junction protein alpha 1)
- TENM3 (teneurin transmembrane protein 3)
- ZFYVE9 (zinc finger FYVE-type containing 9)
